Organism: Homo sapiens
Source: Enrichr library PFOCR Pathways 2023
Set type: genes read from a pathway figure of a published paper
Resource: https://pfocr.wikipathways.org/

Genes (13):
AIP CASP3 FADD ITCH JUNB LIF MAFK MRPL4 NOD2 REL TRADD TRAF2 TRAF3

Set: PMC6206573 F8
Study: PMC6206573
